alcohol-dependence
Homo sapiens, Harmonizome dataset GAD Gene-Disease Associations

A primary, chronic disease with genetic, psychosocial, and environmental factors influencing its development and manifestations. The disease is often progressive and fatal. It is characterized by impaired control over drinking, preoccupation with the drug alcohol, use of alcohol despite adverse consequences, and distortions in thinking, most notably denial. Each of these symptoms may be continuous or periodic. (Morse & Flavin for the Joint Commission of the National Council on Alcoholism and Drug Dependence and the American Society of Addiction Medicine to Study the Definition and Criteria for the Diagnosis of Alcoholism: in JAMA 1992;268:1012-4). Disorders related to or resulting from abuse or mis-use of alcohol. (Experimental Factor Ontology, EFO_0003829)

Set type: disease
Association: gene-disease associations curated from genetic association studies
Measurement: genetic association by data aggregation from genome-wide association and other genetic association studies

Genes (3):
- GABRA1 (gamma-aminobutyric acid type A receptor subunit alpha1)
- GABRB2 (gamma-aminobutyric acid type A receptor subunit beta2)
- GABRG2 (gamma-aminobutyric acid type A receptor subunit gamma2)
